# abnormal somatic nervous system morphology

Organism: Mus musculus (genes given as human orthologs)
Source: Harmonizome dataset MPO Gene-Phenotype Associations
Set type: phenotype
Association: gene-phenotype associations from phenotyping studies of knockout mice
Measurement: association by various assays depending on phenotype

any structural anomaly of the part of the peripheral nervous system that is responsible for conveying voluntary motor and external sensory information, including all nerves controlling the skeletal muscular system and external sensory receptors (including balance, smell, sight, taste, touch and hearing sensory inputs) (Mammalian Phenotype Ontology, MP_0002752)

Genes (664):
ABCA4, ABCD2, ACAN, ACTG1, ADCY3, ADGRG6, ADGRV1, ADRB2, AFG3L2, AGRN, AGTPBP1, AHI1, AIFM1, AIPL1, AIRE, ALCAM, ALDH1A2, ALG10, ALPL, ALS2, ANK2, AP3D1, APOE, ARHGAP35, ARL3,
ARL6, ARSA, ARTN, ASCL1, ASIC3, ATF2, ATF5, ATOH1, ATOH7, ATP1B2, ATP2B2, ATP8A2, ATP8B1, ATXN7, B3GNT2, BACE1, BARHL1, BARHL2, BASP1, BAX, BBS1, BBS12, BBS2, BBS4, BCAR3,
BCL2, BCL2L11, BDNF, BHLHE22, BHLHE23, BMP4, BMPR1B, BSN, C1QTNF5, CABP4, CACNA1D, CACNA1F, CACNA1S, CACNA2D2, CACNB3, CACNB4, CACNG2, CALCB, CAMK2A, CASP2, CASP3, CCDC66, CCKAR, CCL13, CCR2,
CD86, CDH23, CDK5, CDKN1B, CDKN2A, CDKN2D, CELSR1, CEP290, CERS2, CFH, CHAT, CHD7, CHL1, CHM, CHN1, CHRD, CHRNA1, CHRNA10, CHRNA7, CHRNA9, CHRNB1, CHRNE, CHRNG, CISD2, CITED2,
CLCN2, CLCN3, CLCN7, CLDN11, CLDN14, CLDN9, CLIC5, CLIP3, CLN3, CLN8, CLP1, CLRN1, CNGA2, CNGA3, CNGB1, CNGB3, CNTN2, CNTN4, COL11A1, COL13A1, COL2A1, COL4A1, COLQ, CRB1, CRKL,
CROCC, CRX, CSK, CTSD, CUX2, CYP26A1, CYS1, DAB1, DAG1, DCC, DCHS1, DCTN1, DISP1, DLL1, DLL3, DLX1, DLX2, DLX5, DMD, DNAJC5, DNASE1L2, DOCK3, DOK7, DSCAM, DSCAML1,
DST, DTNA, DVL3, E2F1, EBF2, EBF3, ECEL1, EDNRA, EDNRB, EEF1A2, EFNA2, EFNA5, EFNB1, EFNB2, EGFLAM, EGFR, EGLN3, EGR2, EGR3, ELMOD1, ELOVL4, EMX2, EN1, EPHA5, EPHB1,
EPHB2, EPS8, EPS8L2, ERBB2, ERBB3, ERBB4, ERC2, ERCC8, ESPN, ESR2, ETV1, ETV4, ETV5, EYA1, FA2H, FASLG, FAT3, FAT4, FBLN1, FBXO2, FBXO45, FEZF1, FEZF2, FFAR3, FGF10,
FGF20, FGF3, FGFR1, FGFR2, FGFR3, FIG4, FKBP8, FKRP, FOLH1, FOLR1, FOS, FOXC1, FOXF2, FOXN4, FRZB, FSCN2, FST, FYN, FZD4, GABBR1, GABRA5, GABRB2, GABRB3, GAL, GALC,
GALR2, GAN, GAP43, GARS1, GATA3, GBX1, GBX2, GDF11, GDF15, GDF6, GDNF, GFI1, GFRA1, GFRA2, GFRA3, GJA10, GJB6, GLI3, GLRB, GNAT1, GNAT2, GNB3, GNG2, GNGT1, GNPAT,
GNPTAB, GPHN, GPR143, GPX1, GRB2, GRID1, GRIN1, GRK1, GRXCR1, GSDME, GSX2, GUCA1A, GUCY1A1, GUCY2D, H2BC11, HES1, HES5, HESX1, HEYL, HIPK2, HMX2, HMX3, HOXA1, HOXA10, HOXA2,
HOXA3, HOXB1, HOXB13, HOXB2, HOXB3, HOXB5, HOXB6, HOXB8, HOXD1, HOXD10, HOXD3, HPN, HR, HRK, HS2ST1, HSPG2, IDUA, IFT27, IGF1, IGF1R, IGHMBP2, IRX5, IRX6, ISL1, ISLR2,
ITGA8, JAG1, JAG2, KALRN, KCNJ10, KCNMA1, KCNQ1, KCNQ4, KIF14, KIF5C, KIFAP3, KIRREL3, KIT, KLF7, KMT2A, KY, L1CAM, LAMA2, LAMA4, LAMB2, LAMC3, LARGE1, LBX1, LCA5, LDLR,
LFNG, LGALS1, LGI4, LGR4, LHFPL5, LIFR, LMNA, LMNB1, LMO4, LMO7, LMX1A, LMX1B, LOC102723475, LOXHD1, LPAR1, LPCAT1, LPIN1, LRAT, LRP4, LRP5, LRP6, LRSAM1, LRTOMT, MADD, MAL,
MAN2B1, MAP3K12, MAPK10, MAPK8IP3, MARVELD2, MCOLN1, MCOLN3, MECOM, MEGF10, MEGF11, MEGF8, MERTK, MESP2, MET, MFRP, MFSD8, MIR96, MITF, MKKS, MKS1, MMP14, MMP3, MNX1, MPP4, MPV17,
MSGN1, MSRB3, MT-ND6, MTERF4, MTMR2, MUSK, MYCBP2, MYCN, MYH10, MYO15A, MYO3A, MYO6, MYO7A, NAGLU, NAV2, NDN, NDP, NDUFS4, NEFH, NEFL, NEFM, NEO1, NES, NEUROD1, NEUROG1,
NEUROG2, NFASC, NFKB1, NGF, NGFR, NKX2-8, NKX6-2, NMNAT2, NOG, NOTCH1, NOTO, NPC1, NPHP4, NPPC, NPR2, NPY1R, NPY2R, NR2E1, NR2E3, NR2F1, NR6A1, NRARP, NRDC, NRG1, NRL,
NRP1, NRP2, NRTN, NTF3, NTF4, NTRK1, NTRK2, NTRK3, NUMB, NXNL1, NXNL2, OAT, OLIG2, OPA1, OPA3, OPN1SW, OPN4, OR10A2, OR10A4, OR10A5, OR8A1, OSM, OTOF, OTOP1, OTULIN,
OTX2, PANK2, PANX1, PAX2, PAX3, PAX6, PAX8, PCDH15, PDCD1, PDE6A, PDE6B, PDE6C, PDE6G, PDPK1, PDZD7, PEX1, PFDN5, PHEX, PHOX2A, PHOX2B, PIKFYVE, PLA2G6, PLP1, PLXNA2, PLXNA3,
PLXNA4, PMP22, POLG, POLG2, POMGNT1, POU3F1, POU4F1, POU4F2, POU4F3, PRKAB1, PRKCQ, PROM1, PROX1, PRPH, PRPH2, PRSS56, PSAP, PSEN1, PTF1A, PTK7, PTPN13, PTPRF, PTPRQ, PXDN, RAB23,
RAPSN, RAX, RB1, RBP1, RBP3, RD3, RDH10, RDH12, RDH13, RDX, REG1B, RELA, RELN, RER1, RET, RGN, RHO, RLBP1, RND3, ROM1, ROR2, RORA, RORB, RP1, RP1L1,
RPE65, RPGR, RPGRIP1, RPL24, RRM2B, RS1, RUNX3, RXRA, RYBP, S1PR2, SAG, SALL3, SAXO6, SCARB2, SCN1B, SCN8A, SCRIB, SCUBE1, SCYL1, SDHD, SEC24B, SEMA3A, SEMA3F, SEMA4A, SEMA6A,
SERPINE2, SERPINF1, SH2D3C, SHC1, SHC2, SHH, SIRT1, SIX1, SIX6, SKOR2, SLC12A2, SLC12A6, SLC12A7, SLC17A5, SLC17A8, SLC18A3, SLC19A2, SLC1A1, SLC1A3, SLC26A4, SLC26A5, SLC4A3, SLC4A7, SLC5A3, SLC5A7,
SLC6A5, SLC6A6, SLC9A1, SLITRK6, SLX4, SMAD1, SMN1, SMOC1, SNTA1, SOD1, SOD2, SORT1, SOSTDC1, SOX10, SOX2, SPRY2, SPTBN4, SRRM4, SSTR1, SSTR2, STRA6, STRC, SUN1, SYNE1, SYNE4,
SYNJ2, TASP1, TBCE, TBR1, TBX1, TBX10, TBX18, TCOF1, TDRD7, TECTA, TENM2, TENM3, TFAM, TFAP2A, TFB1M, TGFB2, THRA, THRB, TLR4, TMC1, TMIE, TMPRSS3, TP53, TP73, TRAF4,
TRIM2, TRIOBP, TRPC2, TSHR, TTC8, TUB, TUBB3, TULP1, TULP3, TYR, UCHL1, UCHL3, UCN, UNC5C, UNCX, USH1C, USH1G, USH2A, USP14, UTP14C, UTRN, VAC14, VANGL1, VANGL2, VAX1,
VAX2, VCL, VEGFA, VLDLR, VPS54, VSX1, VSX2, WDPCP, WHRN, ZEB1, ZIC2, ZIC3, ZIC5, ZNF423

Link: http://www.informatics.jax.org/searches/Phat.cgi?id=MP:0002752
